Organism: Homo sapiens
Source: Harmonizome dataset CTD Gene-Chemical Interactions
Set type: chemical
Association: gene-chemical associations by manual literature curation
Measurement: association by literature curation

Genes (12):
CREBBP, CYP11A1, DEK, ESR1, FSHB, MAPK1, MAPK3, NCOA1, NOS3, PPARGC1A, PRL, TGFB1

Set: 1,3-bis(4-hydroxyphenyl)-4-methyl-5-(4-(2-piperidinylethoxy)phenol)-1H-pyrazole
Link: http://ctdbase.org/detail.go?type=chem&acc=C524478
